Organism: Homo sapiens
Source: Enrichr library BioPlex 2017
Set type: proteins that physically interact with the named protein or belong to its complex
Resource: http://bioplex.hms.harvard.edu/

Genes (22):
- CHAD (chondroadherin)
- COL14A1 (collagen type XIV alpha 1 chain)
- COLGALT2 (collagen beta(1-O)galactosyltransferase 2)
- DEFA1 (defensin alpha 1)
- ISLR (immunoglobulin superfamily containing leucine rich repeat)
- LINGO2 (leucine rich repeat and Ig domain containing 2)
- LRIG1 (leucine rich repeats and immunoglobulin like domains 1)
- LRRC1 (leucine rich repeat containing 1)
- LRRC40 (leucine rich repeat containing 40)
- LRRC4C (leucine rich repeat containing 4C)
- LRRTM1 (leucine rich repeat transmembrane neuronal 1)
- LRRTM2 (leucine rich repeat transmembrane neuronal 2)
- NRROS (negative regulator of reactive oxygen species)
- NYX (nyctalopin)
- OGN (osteoglycin)
- PXDN (peroxidasin)
- SCRIB (scribble planar cell polarity protein)
- SELENOT (selenoprotein T)
- SLITRK4 (SLIT and NTRK like family member 4)
- TLR1 (toll like receptor 1)
- TLR5 (toll like receptor 5)
- VASN (vasorin)

Set: CNPY3
